Transcription factor: NRF1 (nuclear respiratory factor 1)
Species: Homo sapiens
Database: ChEA3 tissue library, breast
Content: genes co-expressed with the factor in samples of this tissue

Co-expressed genes (300):
H2AZP1, CDK2AP2P2, CHCHD2P8, UBQLN4P1, Z84721.4, THAP7, AHCYP4, UBA52P5, GORAB, GJD3, RP11-453D16.1, AC018641.7, RP11-468E2.6, RP11-85L21.5, RP11-64C12.9, RFKP1, RP11-357G3.1, IPPKP1, ABT1P1, ASCL5, LRRC14, PAWRP1, CEACAMP3, AC092568.1, EEF1DP8,
OR9G9, TRMT112P7, DNAJC19P2, POU5F1P2, GEMIN2P1, DUX4L12, CTD-2509G16.1, CRIPTOP7, TBC1D3P6, RP11-31H15.2, RP11-359P18.8, SLC47A1P1, RP11-368M16.5, AP000350.7, ENTR1P2, PIK3R5, ZFYVE9P2, COX11P1, CSTP1, RP11-260A9.1, IGHVII-30-1, SPMIP10, SRIP1, H2ACP1, VGLL2,
OR13C6P, RP11-34H11.3, KRTAP23-1, RP11-261B23.1, RP5-1025A1.2, OR7G1, SPATA3, OR6C3, RP11-812E19.5, GS1-388B5.5, OR10G3, RP11-5P18.11, MTCO2P24, ITGB7, OR2W5, TMEM247, CCKAR, RPS12P27, RP11-59K5.1, SNX18P27, AZIN2, OR1L8, CDRT15P1, RP11-332G1.1, RP11-438F14.10,
SAPCD2P2, PCDHA2, IGLV3-30, HAND1, GGN, AP000457.2, RP11-793H13.10, NPFF, IGLCOR22-2, MYBBP1A, LL0XNC01-116E7.1, GS1-388B5.4, OR1M4P, MARK2P14, FMO8P, LUC7L, SLC35E1P1, OGFOD2, RP4-657M3.2, IGHVII-31-1, RP11-467D10.2, TNP1, RP11-379K17.2, OR2S1P, PCDHA12,
RP11-314A15.2, PRLHR, RP11-467H10.1, RP11-73M18.11, SMARCD1, MTND1P26, RP11-326L9.2, RPS2P28, RP11-218C23.1, RP11-85D18.1, RP11-876N24.1, OR8J3, IFNWP2, TREHP1, TRBVB, RP5-879K22.1, NTMT1, GLULP6, CIMAP2, RPL7AP65, SALL4P5, OR5M12P, WI2-2334D6.1, MTCO1P51, RSPO3,
SPHKAP, RP11-677O4.4, PEX16, RP11-340I6.4, HTR6, EEF1GP7, NIPA2P5, OR2G6, AC006499.3, PDX1, ANKRD54P1, YJU2, KLHL18, ATP6V1G1P3, OR2G2, RP11-621H8.1, RP5-1119A7.11, BUB1B-PAK6, SLC35G4, DRC2, MYNN, DAZAP2P1, VDAC2P3, REG3A, C5orf52,
RP1-31B8.1, RP11-123G9.1, RP11-670N15.2, PGK2, HCRTR1, KLK1, ANHX, RPL7P43, RP11-613F7.1, HMGN2P35, CCR9, RP11-74M13.6, RP1-172N19.4, COX19, CROCCP1, RP11-548K23.11, ITLN2, PCDHA8, CAPNS1P1, MYH7, OR4G1P, CAP1P2, LL0XNC01-221F2.2, AC004069.1, IFT70A,
LAMTOR4, RBM17P2, SLC6A21P, NMRK2, CTF1, CH17-248H7.3, PRDM12, RP5-1100H13.3, RPL35AP19, MTND2P4, OR2W4P, RP11-259G18.1, TUBA3GP, NIFKP9, DND1P1, AMMECR1L, PABPN1L, SLC22A2, AC104389.32, RP5-837I24.1, RP1-28C20.1, RP11-368M16.9, H2BC14, RP11-123N4.4, TNIP2,
GUCY2F, MAF, RP11-3M1.3, SPATA31D2P, MTND4P1, SAPCD2P4, DUX4, BTG1P1, IQCF5, KLHL22, UBA52P3, RP11-471N19.1, HIRAP1, FRMD1, RP11-93I21.2, ZNF513, TCEA1P3, RHBDL3, ZDHHC19, CHRNA6, TRAIP, GRIN3A, PRLH, GPR79P, TRIM15,
ELFN1, RP11-764I5.1, PPCDC, SMAD7, RP3-407E4.4, ZFP3, BCRP4, AC005014.5, POM121L14P, NAGPA, SGCZ, MCM7, RP11-30M20.1, CCL3P1, RP3-348I23.3, RP11-1277A3.2, CTBP2P6, PGAM1P2, TMEM31, CTD-2192J16.20, RP11-958J22.2, AP001258.5, CH507-9B2.2, KATNBL1P1, RP11-536C10.12,
EEF1GP8, CCT5P2, SCMH1, RP11-294C11.5, RP5-1121H13.1, MBLAC1, NPM1P2, GGA2, LPAR2, GMEB2, CHCHD2P4, FAM171A2, MTCO2P33, ACTG1P3, THRAP3P1, NUP210P2, ILF3, POLR1H, MAST4, RP11-211A18.2, ABCF2P1, CENPUP1, RAB19, PMPCAP1, FAM185A,
RP11-22N12.2, RPL5P33, LMAN2, ANKRD30BP3, OR10J5, RP1-137F1.3, RAD51L3-RFFL, THAP4, TAC1, RP3-323B6.1, WDSUB1, MUL1, CARD9, TIMCC, CLCN1, HMGB2, CDK2AP2, RS1, PSPC1, STX1B, RPIA, RP11-385N17.3, CD1B, FAM182B, ZNF740
